Organism: Bos taurus
Source: Gene Ontology annotations
Aspect: biological process
Evidence codes: ISS sequence or structural similarity

Genes annotated directly (2):
- MTSS1 (MTSS I-BAR domain containing 1): involved in, ISS
- MEF2C (myocyte enhancer factor 2C): involved in, ISS

GO term: epithelial cell proliferation involved in renal tubule morphogenesis
Any epithelial cell proliferation that is involved in renal tubule morphogenesis.
Identifier: GO:2001013
Parent terms: is a epithelial cell proliferation; part of renal tubule morphogenesis
